Organism: Arabidopsis thaliana
Source: AGRIS AtRegNet

DAP-seq targets, PMID 27203113 (2111):
4CL1, A/N-InvC, AAE14, AAE17, AAE3, AAE5, AAE7, AAH, AAP7, ABCA11, ABCB21, ABCC5, ABCF2, ABCF5, ABCG1, ABCG11, ABCG16, ABCG25, ABCI14, ABCI19, ABCI21, ABF3, ABI2, ABI3, ABI5,
ABIL1, ACA8, ACC2, ACD1-LIKE, ACD2, ACR1, ACR5, ACR6, ACR7, ACR8, ACT12, ACX2, ADAP, ADF3, ADH1, ADK, ADT4, AE7, AFP2, AFP3, AGL17, AGL21, AGL33, AGL36, AGL67,
AGL91, AGL95, AGO1, AGO5, AGP10, AGP2, AGP4, AGP7, AGT2, AGY1, AHL18, AHL22, AIR12, AIRP2, AK-HSDH I, AK-HSDH II, ALB3, ALDH5F1, ALE1, ALP, ALS3, ALY1, AMY3, ANAC026, ANAC087,
ANNAT1, ANT1, ANTR2, AP2, AP4.3A, APRR2, APS1, APT2, APT4, AQI, ARA12, ARA6, ARF2, ARF3, ARO2, ARP8, arpc2b, AS1, ASG1, ASG2, ASG4, ASIL2, ASP3, AT1G01240, AT1G01250,
AT1G01300, AT1G01320, AT1G01500, AT1G01830, AT1G02070, AT1G02110, AT1G02650, AT1G02670, AT1G02700, AT1G02810, AT1G02816, AT1G03030, AT1G03050, AT1G03270, AT1G03440, AT1G03520, AT1G03700, AT1G04000, AT1G04040, AT1G04320, AT1G04360, AT1G04501, AT1G04560, AT1G04770, AT1G05370,
AT1G07030, AT1G07080, AT1G07175, AT1G07210, AT1G07400, AT1G07590, AT1G07650, AT1G07795, AT1G07870, AT1G08040, AT1G08170, AT1G08210, AT1G09480, AT1G09520, AT1G09750, AT1G09980, AT1G10020, AT1G10090, AT1G10350, AT1G10400, AT1G11010, AT1G11070, AT1G11230, AT1G11320, AT1G11480,
AT1G11920, AT1G12030, AT1G12080, AT1G12130, AT1G12500, AT1G12570, AT1G12600, AT1G12630, AT1G12850, AT1G12990, AT1G13370, AT1G13640, AT1G13670, AT1G13820, AT1G13930, AT1G14010, AT1G14200, AT1G14330, AT1G14345, AT1G15002, AT1G15140, AT1G15175, AT1G15190, AT1G15290, AT1G15330,
AT1G15670, AT1G16510, AT1G17400, AT1G17500, AT1G17940, AT1G18280, AT1G18310, AT1G18360, AT1G18460, AT1G18610, AT1G18740, AT1G18773, AT1G19000, AT1G19210, AT1G19330, AT1G19490, AT1G19530, AT1G19650, AT1G19680, AT1G19840, AT1G20110, AT1G20180, AT1G20230, AT1G20823, AT1G20890,
AT1G20940, AT1G20967, AT1G21020, AT1G21326, AT1G21440, AT1G21510, AT1G21670, AT1G21680, AT1G21770, AT1G21790, AT1G21830, AT1G21940, AT1G21975, AT1G22180, AT1G22330, AT1G22403, AT1G22490, AT1G22720, AT1G22750, AT1G22767, AT1G22850, AT1G23040, AT1G23070, AT1G23340, AT1G23440,
AT1G23980, AT1G24000, AT1G24010, AT1G24530, AT1G24580, AT1G25510, AT1G26380, AT1G26665, AT1G26761, AT1G27000, AT1G27100, AT1G27150, AT1G27330, AT1G27420, AT1G27461, AT1G27470, AT1G27671, AT1G27930, AT1G27990, AT1G28135, AT1G28395, AT1G28540, AT1G28630, AT1G28815, AT1G29310,
AT1G30640, AT1G30660, AT1G31030, AT1G31150, AT1G31310, AT1G32120, AT1G32710, AT1G33350, AT1G33420, AT1G33590, AT1G33600, AT1G33610, AT1G33785, AT1G34420, AT1G34630, AT1G35360, AT1G35980, AT1G36925, AT1G37100, AT1G42440, AT1G43886, AT1G44000, AT1G44140, AT1G44608, AT1G47300,
AT1G47655, AT1G47970, AT1G47980, AT1G48100, AT1G48610, AT1G48720, AT1G48830, AT1G49450, AT1G49560, AT1G49570, AT1G49870, AT1G49990, AT1G50732, AT1G51355, AT1G51400, AT1G52000, AT1G52320, AT1G52330, AT1G52347, AT1G52565, AT1G52590, AT1G52615, AT1G52695, AT1G52855, AT1G52905,
AT1G52990, AT1G53025, AT1G53163, AT1G53200, AT1G53400, AT1G53560, AT1G54095, AT1G54200, AT1G54310, AT1G54850, AT1G54955, AT1G55265, AT1G55690, AT1G56040, AT1G56210, AT1G56300, AT1G56480, AT1G56710, AT1G57540, AT1G59740, AT1G59860, AT1G59950, AT1G59970, AT1G60060, AT1G60200,
AT1G61065, AT1G61370, AT1G61590, AT1G61795, AT1G62181, AT1G62420, AT1G63290, AT1G63420, AT1G63720, AT1G63835, AT1G63860, AT1G64065, AT1G64255, AT1G64385, AT1G64470, AT1G64710, AT1G66190, AT1G66830, AT1G66890, AT1G67340, AT1G67590, AT1G67700, AT1G67785, AT1G68300, AT1G68440,
AT1G68470, AT1G68500, AT1G68650, AT1G69080, AT1G69570, AT1G69890, AT1G69910, AT1G70209, AT1G70480, AT1G70780, AT1G70782, AT1G70870, AT1G70949, AT1G71350, AT1G71710, AT1G71980, AT1G72200, AT1G72290, AT1G72510, AT1G72820, AT1G73390, AT1G73850, AT1G73860, AT1G73875, AT1G73885,
AT1G73920, AT1G74730, AT1G74840, AT1G74929, AT1G75000, AT1G75060, AT1G75090, AT1G75388, AT1G75530, AT1G75590, AT1G75620, AT1G75730, AT1G75770, AT1G75810, AT1G76290, AT1G76440, AT1G76570, AT1G76878, AT1G77145, AT1G77220, AT1G77280, AT1G77370, AT1G77780, AT1G77810, AT1G77855,
AT1G78020, AT1G78030, AT1G78150, AT1G78210, AT1G78230, AT1G78910, AT1G78995, AT1G79150, AT1G79630, AT1G79780, AT1G80230, AT1G80850, AT2G01023, AT2G01580, AT2G01610, AT2G01900, AT2G01913, AT2G03000, AT2G03080, AT2G03700, AT2G03740, AT2G03810, AT2G03937, AT2G04190, AT2G04540,
AT2G05133, AT2G06500, AT2G07000, AT2G07687, AT2G08986, AT2G09589, AT2G11880, AT2G13080, AT2G13115, AT2G13460, AT2G14840, AT2G15345, AT2G15555, AT2G15590, AT2G15630, AT2G15695, AT2G15950, AT2G16220, AT2G17590, AT2G17880, AT2G18240, AT2G18340, AT2G18360, AT2G18540, AT2G18560,
AT2G18876, AT2G19210, AT2G19320, AT2G19790, AT2G19806, AT2G19930, AT2G20080, AT2G20250, AT2G20470, AT2G20670, AT2G20724, AT2G20760, AT2G21030, AT2G21130, AT2G21237, AT2G21300, AT2G21510, AT2G21720, AT2G21960, AT2G22080, AT2G22241, AT2G22790, AT2G22805, AT2G23440, AT2G23755,
AT2G23790, AT2G24420, AT2G24440, AT2G24545, AT2G24550, AT2G24580, AT2G25270, AT2G25430, AT2G25697, AT2G25770, AT2G26380, AT2G26520, AT2G26695, AT2G27180, AT2G27310, AT2G27340, AT2G27440, AT2G27590, AT2G27980, AT2G28080, AT2G28140, AT2G28200, AT2G28330, AT2G28720, AT2G28730,
AT2G28780, AT2G28790, AT2G28810, AT2G28920, AT2G28940, AT2G28980, AT2G29500, AT2G29660, AT2G30550, AT2G30700, AT2G31130, AT2G31271, AT2G31790, AT2G32020, AT2G32320, AT2G32360, AT2G33160, AT2G33180, AT2G33630, AT2G34450, AT2G34540, AT2G34620, AT2G34990, AT2G35380, AT2G35880,
AT2G36030, AT2G36145, AT2G36220, AT2G36320, AT2G36430, AT2G36470, AT2G36571, AT2G36630, AT2G36950, AT2G37050, AT2G37470, AT2G37478, AT2G37480, AT2G37650, AT2G37660, AT2G37780, AT2G37810, AT2G37980, AT2G38365, AT2G38740, AT2G38905, AT2G39865, AT2G39950, AT2G39980, AT2G40008,
AT2G40050, AT2G40120, AT2G40350, AT2G40400, AT2G40600, AT2G40745, AT2G40910, AT2G41160, AT2G41190, AT2G41250, AT2G41312, AT2G41705, AT2G41710, AT2G42220, AT2G42290, AT2G42350, AT2G42360, AT2G42750, AT2G42760, AT2G43120, AT2G43240, AT2G43340, AT2G43480, AT2G43590, AT2G43795,
AT2G43890, AT2G44430, AT2G44500, AT2G44578, AT2G44660, AT2G44940, AT2G45360, AT2G45630, AT2G45720, AT2G45750, AT2G45820, AT2G45840, AT2G45910, AT2G46170, AT2G46290, AT2G46308, AT2G46420, AT2G46520, AT2G46550, AT2G46640, AT2G46780, AT2G46787, AT2G46910, AT2G47440, AT2G47660,
AT2G47670, AT2G47710, AT2G47740, AT2G47780, AT2G48030, AT3G01322, AT3G01350, AT3G01520, AT3G01570, AT3G01850, AT3G02315, AT3G02960, AT3G03680, AT3G03790, AT3G04140, AT3G05260, AT3G05460, AT3G05600, AT3G05835, AT3G06470, AT3G06570, AT3G06590, AT3G06750, AT3G06780, AT3G06868,
AT3G07120, AT3G07150, AT3G07250, AT3G07340, AT3G07350, AT3G08650, AT3G08670, AT3G09540, AT3G09930, AT3G10020, AT3G10510, AT3G11420, AT3G11560, AT3G11770, AT3G12210, AT3G13270, AT3G13310, AT3G13670, AT3G13740, AT3G13980, AT3G14067, AT3G14160, AT3G14205, AT3G14330, AT3G14595,
AT3G14840, AT3G14870, AT3G15200, AT3G15251, AT3G15357, AT3G15548, AT3G15910, AT3G16175, AT3G16180, AT3G16850, AT3G16851, AT3G16940, AT3G17365, AT3G17520, AT3G17640, AT3G17950, AT3G18060, AT3G18170, AT3G18350, AT3G18362, AT3G18860, AT3G18950, AT3G19035, AT3G19430, AT3G19920,
AT3G20015, AT3G20170, AT3G20300, AT3G20340, AT3G20680, AT3G20800, AT3G20898, AT3G21600, AT3G21710, AT3G21781, AT3G22410, AT3G22440, AT3G22540, AT3G22968, AT3G22970, AT3G23080, AT3G23700, AT3G24180, AT3G24190, AT3G24615, AT3G24640, AT3G24750, AT3G24780, AT3G24840, AT3G25640,
AT3G25870, AT3G26000, AT3G26770, AT3G26880, AT3G26935, AT3G27025, AT3G27250, AT3G27330, AT3G27360, AT3G27470, AT3G27680, AT3G27870, AT3G27910, AT3G28430, AT3G28590, AT3G28690, AT3G29075, AT3G29310, AT3G29720, AT3G29792, AT3G29820, AT3G30380, AT3G30460, AT3G31910, AT3G33055,
AT3G33058, AT3G41979, AT3G42434, AT3G42794, AT3G42796, AT3G42798, AT3G43690, AT3G44080, AT3G44230, AT3G44757, AT3G44770, AT3G44950, AT3G45180, AT3G45450, AT3G46385, AT3G46450, AT3G46490, AT3G46720, AT3G47610, AT3G48390, AT3G48510, AT3G48515, AT3G48830, AT3G48950, AT3G48980,
AT3G49070, AT3G49140, AT3G49790, AT3G49796, AT3G49930, AT3G50340, AT3G50380, AT3G50625, AT3G50651, AT3G50665, AT3G50690, AT3G50850, AT3G50860, AT3G50910, AT3G51000, AT3G51200, AT3G51250, AT3G51360, AT3G51440, AT3G51470, AT3G51890, AT3G51980, AT3G52110, AT3G52230, AT3G52470,
AT3G52740, AT3G52800, AT3G52830, AT3G53040, AT3G53190, AT3G53650, AT3G53670, AT3G53930, AT3G53950, AT3G54000, AT3G54130, AT3G54760, AT3G55240, AT3G56050, AT3G56140, AT3G56275, AT3G56330, AT3G56370, AT3G56580, AT3G56810, AT3G57540, AT3G57620, AT3G57830, AT3G57970, AT3G57990,
AT3G58450, AT3G58630, AT3G58830, AT3G59052, AT3G59200, AT3G59480, AT3G59580, AT3G59670, AT3G59940, AT3G60510, AT3G60540, AT3G60760, AT3G61010, AT3G61160, AT3G61260, AT3G61270, AT3G61290, AT3G61490, AT3G61690, AT3G61826, AT3G61900, AT3G61930, AT3G61960, AT3G62110, AT3G62260,
AT3G62820, AT3G63233, AT4G00030, AT4G00305, AT4G00695, AT4G00700, AT4G00780, AT4G00810, AT4G00840, AT4G01505, AT4G01730, AT4G01865, AT4G01883, AT4G02005, AT4G02110, AT4G02320, AT4G02370, AT4G02660, AT4G02860, AT4G02940, AT4G03010, AT4G03300, AT4G03340, AT4G03437, AT4G04692,
AT4G05071, AT4G06700, AT4G07460, AT4G08033, AT4G08330, AT4G08949, AT4G09060, AT4G09120, AT4G09432, AT4G09745, AT4G10370, AT4G10500, AT4G10730, AT4G10955, AT4G10970, AT4G11175, AT4G11380, AT4G11570, AT4G12432, AT4G12680, AT4G13010, AT4G13245, AT4G13530, AT4G13615, AT4G13710,
AT4G14310, AT4G14500, AT4G14620, AT4G14622, AT4G14720, AT4G14740, AT4G14900, AT4G15080, AT4G15120, AT4G15270, AT4G15390, AT4G15470, AT4G15960, AT4G16155, AT4G16330, AT4G16380, AT4G16500, AT4G16540, AT4G16550, AT4G16630, AT4G16640, AT4G16660, AT4G16810, AT4G17690, AT4G17975,
AT4G18000, AT4G18920, AT4G19220, AT4G19380, AT4G19550, AT4G19970, AT4G20040, AT4G20250, AT4G20320, AT4G20760, AT4G21020, AT4G21437, AT4G21903, AT4G21926, AT4G23490, AT4G23510, AT4G24100, AT4G24110, AT4G24480, AT4G25580, AT4G25620, AT4G25670, AT4G25672, AT4G25870, AT4G26120,
AT4G26450, AT4G26630, AT4G26820, AT4G27657, AT4G27840, AT4G29200, AT4G29400, AT4G29905, AT4G29960, AT4G29980, AT4G30150, AT4G30350, AT4G30470, AT4G30620, AT4G30830, AT4G31310, AT4G31330, AT4G31340, AT4G31510, AT4G31960, AT4G32020, AT4G32105, AT4G32330, AT4G32480, AT4G32760,
AT4G32860, AT4G33080, AT4G33550, AT4G33660, AT4G33980, AT4G34290, AT4G34630, AT4G34920, AT4G35070, AT4G35850, AT4G36600, AT4G36610, AT4G36820, AT4G36860, AT4G36980, AT4G37175, AT4G37220, AT4G37480, AT4G37895, AT4G38060, AT4G38401, AT4G38670, AT4G38700, AT4G38810, AT4G38900,
AT4G38950, AT4G39140, AT4G39700, AT4G39720, AT4G39838, AT4G40011, AT4G40070, AT5G01075, AT5G01210, AT5G01260, AT5G01380, AT5G01740, AT5G01850, AT5G02090, AT5G02430, AT5G02460, AT5G02570, AT5G02580, AT5G02660, AT5G02950, AT5G03285, AT5G03330, AT5G03490, AT5G03660, AT5G03890,
AT5G04090, AT5G04250, AT5G04270, AT5G04310, AT5G04760, AT5G04880, AT5G04960, AT5G05140, AT5G05220, AT5G05250, AT5G05280, AT5G05282, AT5G05330, AT5G05600, AT5G05840, AT5G06220, AT5G06980, AT5G07040, AT5G07090, AT5G07640, AT5G08139, AT5G09760, AT5G10070, AT5G10190, AT5G10740,
AT5G10980, AT5G10990, AT5G11070, AT5G11090, AT5G11460, AT5G11550, AT5G11700, AT5G11930, AT5G12270, AT5G12930, AT5G12940, AT5G13260, AT5G14370, AT5G14500, AT5G14730, AT5G15000, AT5G15120, AT5G15175, AT5G15190, AT5G15500, AT5G15510, AT5G15570, AT5G15950, AT5G16120, AT5G16460,
AT5G16810, AT5G16990, AT5G17165, AT5G17233, AT5G17350, AT5G17750, AT5G17980, AT5G18320, AT5G18350, AT5G18407, AT5G18450, AT5G18610, AT5G18850, AT5G18920, AT5G19270, AT5G19940, AT5G19970, AT5G20740, AT5G21940, AT5G22090, AT5G22160, AT5G22400, AT5G22470, AT5G22792, AT5G22820,
AT5G22920, AT5G23470, AT5G23680, AT5G23850, AT5G23890, AT5G23930, AT5G24060, AT5G24210, AT5G24580, AT5G24810, AT5G24940, AT5G24970, AT5G25100, AT5G25240, AT5G25430, AT5G25550, AT5G26010, AT5G27238, AT5G27460, AT5G27760, AT5G27800, AT5G27870, AT5G28060, AT5G28262, AT5G28463,
AT5G28520, AT5G29560, AT5G31804, AT5G32470, AT5G36100, AT5G36210, AT5G36960, AT5G37160, AT5G37250, AT5G37490, AT5G37710, AT5G38790, AT5G39350, AT5G39520, AT5G39530, AT5G40470, AT5G40490, AT5G40670, AT5G40790, AT5G40800, AT5G41060, AT5G41400, AT5G41460, AT5G41900, AT5G42050,
AT5G42570, AT5G42610, AT5G42677, AT5G43000, AT5G43100, AT5G43540, AT5G43770, AT5G43830, AT5G43870, AT5G44060, AT5G44310, AT5G44590, AT5G44860, AT5G45280, AT5G45580, AT5G45630, AT5G45660, AT5G45690, AT5G45745, AT5G45840, AT5G46390, AT5G46890, AT5G47180, AT5G47225, AT5G47380,
AT5G47400, AT5G47550, AT5G47590, AT5G48610, AT5G48655, AT5G49152, AT5G49370, AT5G49680, AT5G49710, AT5G49950, AT5G50140, AT5G50150, AT5G50360, AT5G50460, AT5G50860, AT5G51110, AT5G51150, AT5G51250, AT5G51390, AT5G51560, AT5G52410, AT5G52420, AT5G52430, AT5G52960, AT5G52980,
AT5G53260, AT5G53270, AT5G53410, AT5G54240, AT5G54300, AT5G54540, AT5G54585, AT5G55070, AT5G55180, AT5G55560, AT5G55580, AT5G55950, AT5G56100, AT5G57100, AT5G57123, AT5G57181, AT5G57230, AT5G57785, AT5G57790, AT5G58090, AT5G58160, AT5G58800, AT5G58900, AT5G59080, AT5G59740,
AT5G59960, AT5G59990, AT5G60190, AT5G61190, AT5G61530, AT5G61997, AT5G62420, AT5G62770, AT5G62890, AT5G63130, AT5G63168, AT5G63190, AT5G63350, AT5G63380, AT5G63520, AT5G63700, AT5G63941, AT5G64170, AT5G64220, AT5G64710, AT5G64735, AT5G64780, AT5G64910, AT5G64970, AT5G64980,
AT5G65166, AT5G65170, AT5G65300, AT5G65370, AT5G65590, AT5G65840, AT5G65900, AT5G66050, AT5G66053, AT5G66330, AT5G66480, AT5G66580, AT5G66650, AT5G66660, AT5G66800, AT5G66810, AT5G66940, AT5G67140, AT5G67290, AT5G67410, AT5G67460, ATAF1, ATB' BETA, ATCTH, ATG8E,
ATG8G, ATGSTF13, ATH13, ATL2, ATL5, ATL8, AtLEA4-1, ATLP-1, ATMAP65-6, ATS3, ATTPPA, AUF1, AUG2, BAG1, BAG2, BAG3, BAM1, BAM4, BAS1, BASL, BBD1, BBX10, BBX14, BBX15, BBX27,
BBX28, BBX29, BEH2, BES1, BGLU43, BGLU44, bHLH071, BHLH32, BIM1, BIP3, BKI1, BLOS2, BMY3, BNQ2, BOR5, BPEp, BRCA2(IV), BRCA2B, BRG2, BRG3, BRI1, BRU6, BRXL4, BS1, BT1,
BT2, BTI1, BUB3.1, BUG22, BXL2, bZIP, bZIP44, bZIP5, bZIP6, c-NAD-MDH1, CAB2, CAC1, CAD5, CAF1a, CALS1, CALS5, CAM3, CAMBP25, CAO, CAP1, CaS, CBF1, CBF2, CBF4, CCA1,
CCR1, CDF2, CDT1B, CEJ1, CESA1, CGLD27, CH1, CHY1, CIA2, CID6, CID9, CIL, CIPK1, CIPK12, CIPK16, CIPK19, CIPK20, CIPK22, ckl4, CKX2, CKX3, CKX5, CKX7, CLC-B, CLS,
CNGC3, CNGC4, CNX1, COL1, COR27, COR314-TM2, COR413-PM1, CP1, CP12-1, CPA, CPI1, Cpn60beta3, CPSRP54, CPT, cPT6, CRA1, CRD1, CRF3, CRF6, CRK14, CRL, CRR21, CRR3, CRT1b, CRU2,
CRY3, CS26, CSLD5, CSP3, CSY3, CTR1, CW9, CXE17, CYCB2;3, CYCD3;1, CYCP2;1, CYCP4;1, CYP702A8, CYP707A3, CYP76C5, CYP77B1, CYP78A8, CYP78A9, CYP81F3, CYP86A1, CYP86A2, CYP86A4, CYP86A7, CYP86A8, CYP94B1,
CYP94B3, CYP94C1, CYP97B3, CYSA, CYTC-2, DAA1, DAD1, DAL1, DAW1, DDF1, DDL, DELTA-VPE, DER1, DGAT3, DGD1, DHAR3, DHDPS2, DIC3, DIN10, DIS2, DMC1, DML2, DMR6, DOF2.4, DOF4.7,
DPE2, DREB2C, DRP4B, DTA2, DUF6, DUO1, DVL21, E1 ALPHA, E13L3, EC1.5, ECA4, ECI1, ECIP1, ECP63, EDA12, EDL3, EDR2, EIF3G1, EMB2766, EMB3126, EMB3147, EMB975, ENDO5, ENODL11, EPC1,
EPR1, ERD10, ERD14, ERD2, ERF15, ERF2, ERF38, ERF4, ERF5, ERF53, ERF6, ERF8, ERL1, ETC1, ETFQO, ETP1, EX1, EXGT-A3, EXL2, EXL4, EXO70H3, EXP3, EXPA14, EXPA16, EXPA2,
EXPA4, EXPB3, F8H, FAP1, FBA1, FBP, FBS1, FBS3, FBW2, FD1, FIB, FKF1, FLA2, FLC, FLR1, FMO, FMO GS-OX4, FP3, FRA8, ftsh3, ftsh7, FUT4, G2484-1, G3Pp4, GA1,
GA2OX4, GALS2, GAMMA CAL1, GAMMA CAL2, GAMMA-VPE, GAPCP-1, GAPCP-2, GATA13, GATA2, GATA9, GATL3, GB1, GBF2, GBF3, GBSS1, GCN2, GEA6, GGP1, GGPS4, GH3.1, GH9A1, GH9A3, GH9B16, GH9C2, GI,
GLYI4, GolS10, GolS2, GolS3, GPT, GPX6, GPX8, GR-RBP1, GRP2, GRP2B, GRXS13, GSL1, GSTL3, GSTU19, GSTU9, GT18, GT2, GTE7, GTE8, GTL1, GUN5, GUT1, H2AXA, HA11, HA2,
HA3, HA5, HAB1, HAI1, HAM2, HAM3, HAT14, HB17, HB18, HB21, HB22, HB24, HB28, HB40, HB53, HB6, HCA2, HCF109, HCF136, HCF244, HDG8, HEME2, HEXO3, HGO, HHP3,
HIRA, HIS1-3, HIT3, HK5, HMGB3, HOG1, HON4, HON5, HPR, HSA32, HSFA7A, HSFB3, HSP1, HTB11, HTB9, HUB2, HVA22B, IAA18, IAA20, IAA7, IBH1, IBM1, IBR5, ICK1, IDD1,
ILP1, ILR2, iPGAM2, IPT5, iqd15, IQD18, IQD22, iqd32, IQD5, IRX14, IRX9-L, ISU1, IWS1, JAC1, JAR1, KAB1, KAT2, KCS1, KCS2, KEA5, KICP-02, KIN2, KINESIN-12B, KLCR2, KNAT4,
KP1, LAC1, LAC8, LATE, LBD31, LBD37, LBD4, LBD41, LBD42, LCR16, LCR32, LCV2, LEA14, LEA7, LEJ2, LHCA1, LHCA3, LHCA4, Lhca5, Lhca6, LHCB2.3, LHCB4.3, LHCB6, LOB, LOG7,
LOH2, LON2, LP1, LPR1, LRL1, LRL2, LSF1, LSH3, LTP3, LYK4, MAD1, MAF3, MAKR1, MAN7, MAP18, MAPKKK13, MAPKKK14, MAPKKK15, MAPKKK17, MAPKKK18, MAPKKK5, MAX2, MBD7, MC4, MCA1,
MCCA, MDAR1, MEE31, MEE62, MES8, MIOX1, MIPS2, MIR165a, MIR169g, MIR172b, MIR319b, MIR406, MIR777, MIR842, MIR867, MIZ1, MKK10, MPC, MPK7, MRH1, MRH6, MRL1, MS5, MSRB1, MTHSC70-2,
MTP11, MUG4, MYB102, MYB105, MYB108, MYB109, MYB11, MYB112, MYB116, MYB117, MYB2, MYB3, MYB305, MYB46, MYB47, MYB77, MYB85, MYB94, MYB99, MYBC1, MYBR1, NAC019, NAC032, NAC046, NAC057,
NAC066, NAC069, NAC080, NAC089, NAC2, NAC3, NAD-ME2, NAM, NAMT1, NAP, NCED3, NCED6, NCED9, NCRK, NDA1, NDB3, NdhO, NET3A, NF-YA1, NF-YA3, NF-YB5, NF-YB8, NF-YC2, NF-YC9, NGA2,
NGA3, NHX2, NHX3, NIA1, NIMIN-2, NIT1, NodGS, NOL, NPR1, NPY3, NRPE7, NRT2.2, NRT2:1, NST1, NTL8, NUDT8, NUDX25, NYC1, NYE1, OBP1, OBP3, OBP4, OFP10, OFP12, OFP6,
OHP, OPT3, ORP1C, ORP4C, OSB3, OTLD1, OTP81, OXS2, p24beta2, PABN1, PAO3, PAP14, PAR1, PBS2, PCK1, PDC2, PDIL1-3, PDIL2-2, PDLP4, PDS1, PDV1, PDX1.2, PEL1, PEN2, PEN3,
PER1, PERK14, PETE1, PEX12, PEX22, PFA-DSP3, PG2, PGR5-LIKE A, PGSIP5, PGSIP8, PHB5, PHO2, Phox2, Phox3, PHR1, PHT1;8, PI, PI4K GAMMA 4, PI4K GAMMA 7, PID2, PIF4, PIMT2, PIN1, PIN4, PIP5K2,
PIP5K3, PIRL4, PIRL8, PLA-I{beta]2, PLL4, PLP6, PLP9, PLPB, PMEPCRF, PMT5, POD1, POR C, PP2-A13, PP2-A14, PP2-A15, PP2-B15, PP2CG1, PPD1, pPLAIIIbeta, PRA1.A3, PREP1, PRF5, PRIN2, PRN, PRP40A,
PRP40B, PRR1, PRR3, PRR5, PRR9, PRXR1, PSAE-1, PSAH-1, PSAH2, PSAN, PSAO, PSB27, PSB29, PSBO1, PSBP-1, PSBQA, PSBR, PSBTN, PSBW, PSI-P, PSY1, PTAC13, PTAC16, PTB1, PTF1,
PTL, PUB24, PUB9, PUM20, PUP4, PYE, PYL4, PYL6, QRT2, RAB1A, RAB28, RABA4a, RAD23C, RBCS1A, RBCS3B, RbcX1, RCAR1, RD20, RD21A, REN1, RGA1, RGF6, RGL1, RH20, RHA3B,
RHC1A, RHD1, RHL41, RHS14, RIBA2, RKL1, RKP, RLK, RLP1, RLP16, RLP56, RMA2, ROPGEF6, RPL27, RPN10, RPS15, RPS2, RSH3, RTFL17, RUG2, RVE1, RVE2, RXW8, SAC8, SAC9,
SAG20, SAG29, SAP, SARA1A, SBPASE, SBT4.13, SCL8, SCO1, scpl20, SCPL49, SDF2, SDG11, SDG14, SDH2-3, SDR2, SDR5, SEC, SEC22, SEC61 BETA, SEP3, SFH12, SGR9, SHD, SHL1, SHOT1,
SHR, SHV3, SIB1, SIM, SIP1, SIP2, SIP3, SIRANBP, SK20, SK21, SKIP16, SKIP2, SKP2A, SKP2B, SLK2, SMO1-2, SNRK2.3, SOL1, SOM, SPHK1, SPI, SPL, SPL7, SQE6, SRF2,
SRG3, SRS4, SS1, SS3, ST2A, STE1, STY1, STY17, STY8, SUC1, SUC5, SUFE2, SULTR1;2, SUT2, SWEET12, SWEET8, SWI1, SYN2, SYP43, SYTD, TAF14, TAF6B, TAP46, TAPX, TBL22,
TBL27, TBL42, TBP1, TBP2, TCP11, TCP4, TET14, TET15, TET2, TET3, THA1, THH1, THIC, TIC, TIL, TIM10, TIM17-1, TIR1, TKL, TLP-3, TMAC2, TOC1, TOC132, TOE3, TOM2A,
TPC1, TPP, TPPD, TPPE, TPPF, TPPH, TPS11, TPS7, TRFL3, TRFL6, TRM33, TRM34, TRM5, TROL, TSD2, TSPO, TTL3, TZP, UBC16, UBC32, UBQ10, UCP5, UGE1, UGP1, UGP3,
UGT71C2, UGT71C3, UGT74D1, UGT84A1, UGT84A2, UMAMIT11, UMAMIT17, UMAMIT28, UMAMIT29, UMAMIT31, UMAMIT9, UNE11, UNE5, UPL4, UVR3, UXS3, VAB1, VHA-A2, VHP2;2, VPS41, VRN5, VTI1B, WAG1, WAG2, WAT1,
WAVH1, WEB1, WES1, WIN2, WIP2, WNK6, WRKY17, WRKY23, WRKY3, WRKY35, WRKY47, WRKY48, WRKY51, WRKY65, XBAT35, XT2, XTH2, XTH28, XTH6, XTH7, XXT5, Y14, YCF37, YLMG2, YSL5,
YSL6, YUC5, YUC9, ZAT, ZAT6, ZF3, ZFHD1, ZFP6, ZIP2, ZKT, ZW9

Transcription factor: ABF2 (AT1G45249)
